# KDM5C

Organism: Homo sapiens
Source: miEAA, NPInter precursor

microRNAs (2):
hsa-mir-26a-1, hsa-mir-320a
